# ossification (GO:0001503)

Organism: Mus musculus
Source: miEAA, GO Annotations indirect mature

microRNAs (119):
- mmu-miR-203-3p
- mmu-miR-99a-5p
- mmu-miR-5128
- mmu-miR-17-5p
- mmu-miR-34a-5p
- mmu-miR-15a-5p
- mmu-miR-124-5p
- mmu-miR-466b-5p
- mmu-miR-326-3p
- mmu-miR-466l-5p
- mmu-miR-146a-5p
- mmu-miR-210-3p
- mmu-miR-1187
- mmu-miR-181b-1-3p
- mmu-miR-146b-5p
- mmu-let-7b-5p
- mmu-miR-202-3p
- mmu-miR-3065-5p
- mmu-miR-129-5p
- mmu-miR-9-5p
- mmu-miR-466f-3p
- mmu-miR-497a-5p
- mmu-miR-3098-3p
- mmu-miR-149-5p
- mmu-miR-24-3p
- mmu-miR-504-5p
- mmu-miR-329-3p
- mmu-miR-3108-5p
- mmu-miR-19b-3p
- mmu-miR-101b-3p
- mmu-miR-195a-5p
- mmu-miR-99b-5p
- mmu-miR-3473c
- mmu-miR-466o-5p
- mmu-miR-30d-5p
- mmu-miR-199a-5p
- mmu-miR-204-5p
- mmu-miR-29a-3p
- mmu-miR-26a-1-3p
- mmu-miR-466o-3p
- mmu-miR-466i-3p
- mmu-miR-3072-3p
- mmu-miR-217-5p
- mmu-miR-466n-5p
- mmu-miR-466g
- mmu-miR-466a-5p
- mmu-miR-669f-3p
- mmu-miR-3572-3p
- mmu-miR-466p-5p
- mmu-miR-466e-5p
- mmu-miR-384-5p
- mmu-miR-143-3p
- mmu-miR-1897-5p
- mmu-miR-501-5p
- mmu-miR-301b-3p
- mmu-miR-124-3p
- mmu-miR-449a-5p
- mmu-miR-146a-3p
- mmu-miR-223-3p
- mmu-miR-125a-5p
- mmu-miR-466i-5p
- mmu-let-7e-5p
- mmu-miR-27a-3p
- mmu-miR-30a-5p
- mmu-miR-16-5p
- mmu-miR-150-5p
- mmu-miR-335-3p
- mmu-miR-381-3p
- mmu-miR-7b-5p
- mmu-miR-297a-5p
- mmu-miR-5101
- mmu-miR-466m-3p
- mmu-miR-466h-5p
- mmu-miR-466j
- mmu-miR-684
- mmu-miR-615-5p
- mmu-miR-705
- mmu-miR-511-3p
- mmu-miR-202-5p
- mmu-miR-144-3p
- mmu-miR-3105-3p
- mmu-miR-425-5p
- mmu-miR-532-3p
- mmu-miR-429-3p
- mmu-miR-3090-3p
- mmu-miR-466k
- mmu-miR-343
- mmu-miR-466d-5p
- mmu-miR-125b-5p
- mmu-miR-340-5p
- mmu-miR-692
- mmu-miR-362-3p
- mmu-miR-145a-5p
- mmu-miR-1904
- mmu-miR-122-5p
- mmu-miR-100-5p
- mmu-miR-26a-5p
- mmu-miR-214-3p
- mmu-miR-30e-5p
- mmu-miR-30b-5p
- mmu-miR-324-5p
- mmu-miR-669m-5p
- mmu-miR-7a-5p
- mmu-miR-155-5p
- mmu-miR-539-3p
- mmu-miR-503-5p
- mmu-miR-30c-5p
- mmu-miR-34b-5p
- mmu-miR-466m-5p
- mmu-miR-181a-5p
- mmu-miR-324-3p
- mmu-miR-758-3p
- mmu-miR-1955-3p
- mmu-miR-186-5p
- mmu-miR-29b-3p
- mmu-miR-466c-5p
- mmu-miR-3102-3p
- mmu-miR-712-5p
- mmu-miR-5127
